Disease: hyperthyroxinemia
Species: Rattus norvegicus
Database: Rat Genome Database disease ontology annotations
Description: A thyroid gland disease that is characterized by elevated thyroxine levels in the blood.
Identifier: DOID:2855
Synonyms: hyperthyroxinemias
Parent terms: is a thyroid gland disease
Child terms with annotated genes: dystransthyretinemic hyperthyroxinemia (1); thyroid hormone resistance syndrome (5); Familial Dysalbuminemic Hyperthyroxinemia (1)
Evidence codes: ISO sequence orthology

Genes annotated directly (2):
- Alb (albumin): susceptibility, ISO PMID:8048949
- Dio1 (iodothyronine deiodinase 1): ISO from CTD PMID:3346351

Further genes annotated to more specific terms (6):
Ncoa1, Ptger2, Thrb, Thra, Trhr, Ttr
